Organism: Xenopus tropicalis
Source: Alliance of Genome Resources disease annotations
Evidence codes: IEA electronic annotation

Associated genes (1):
- wdpcp (WD repeat containing planar cell polarity effector): implicated via orthology, IEA based on WDPCP (Hsa)

Disease: congenital heart defects, hamartomas of tongue, and polysyndactyly
A syndrome characterized by congenital heart defects, hamartomas of tongue, and polysyndactyly that has material basis in homozygous or compound heterozygous mutation in the WDPCP gene on chromosome 2p15.
Identifier: DOID:0111591
Synonyms: CHDTHP; heart defect, tongue hamartoma and polysyndactyly; heart defect-tongue hamartoma-polysyndactyly syndrome; Orstavik Lindemann Solberg syndrome; Ostravik-Lindemann-Solberg syndrome
Parent terms: is a autosomal recessive disease; is a syndactyly; is a congenital heart disease; is a syndrome; is a hamartoma; is a Tongue Neoplasms
